# kainate selective glutamate receptor complex

Organism: Homo sapiens
Source: Gene Ontology annotations
Aspect: cellular component
Evidence codes: IBA biological aspect of ancestor; IEA electronic annotation; IPI physical interaction

An assembly of four or five subunits which form a structure with an extracellular N-terminus and a large loop that together form the ligand binding domain. The C-terminus is intracellular. The ionotropic glutamate receptor complex itself acts as a ligand gated ion channel; on binding glutamate, charged ions pass through a channel in the center of the receptor complex. Kainate receptors are multimeric assemblies of GluK1-3 (also called GluR5-7), GluK4 (KA1) and GluK5 (KA2) subunits.

Genes annotated directly (5):
- GRIK1 (glutamate ionotropic receptor kainate type subunit 1): part of, IPI PMID:21893069; IBA
- GRIK2 (glutamate ionotropic receptor kainate type subunit 2): part of, IPI PMID:21893069; IBA; IEA
- GRIK3 (glutamate ionotropic receptor kainate type subunit 3): part of, IBA
- GRIK4 (glutamate ionotropic receptor kainate type subunit 4): part of, IBA; IEA
- GRIK5 (glutamate ionotropic receptor kainate type subunit 5): part of, IBA; IEA

Identifier: GO:0032983
Parent terms: is a ionotropic glutamate receptor complex; is a potassium channel complex; is a sodium channel complex
